GO term: RNAi-mediated antiviral immune response
Species: Drosophila melanogaster
Database: Gene Ontology annotations
Description: A post-transcriptional gene silencing pathway mediated by the action of regulatory RNAs that protects against foreign organism invasion by restricting viral replication and dissemination.
Identifier: GO:0009616
Synonyms: RNAi-mediated antiviral immunity; virus induced gene silencing; virus-induced gene silencing; virus-induced PTGS
Parent terms: is a regulatory ncRNA-mediated post-transcriptional gene silencing; is a innate immune response; is a defense response to virus
Child terms with annotated genes: RNAi-mediated antiviral immunity against RNA virus (2)
Aspect: biological process
Evidence codes: IMP mutant phenotype

Genes annotated directly (4):
- AGO2 (Argonaute 2): involved in, IMP PMID:17079687; IMP PMID:30308158
- CRIF (CR6-interacting factor): involved in, IMP PMID:25483042
- Dcr-2 (Dicer-2): involved in, IMP PMID:17079687
- Taf11 (TBP-associated factor 11): involved in, IMP PMID:26257286

Further genes annotated to more specific terms (1):
- Cdk12 (Cyclin-dependent kinase 12)
